Relations of Homo sapiens PABPN1L in curated interaction databases, through Pathway Commons

PABPN1L interacts with A2ML1 (BioGRID) [PMID 33961781]; AMD1 (BioGRID) [PMID 33961781]; AMY1A (BioGRID) [PMID 33961781]; AMY1B (BioGRID) [PMID 33961781]; AMY1C (BioGRID) [PMID 33961781]; ASS1 (BioGRID) [PMID 33961781]; BTG3 (BioGRID) [PMID 33961781]; CDKN2AIP (BioGRID) [PMID 33961781]; CEMP1 (BioGRID) [PMID 33961781]; CNOT1 (BioGRID) [PMID 33961781]; CNOT10 (BioGRID) [PMID 33961781]; CNOT11 (BioGRID) [PMID 33961781]; CNOT2 (BioGRID) [PMID 33961781]; CNOT3 (BioGRID) [PMID 33961781]; CNOT6 (BioGRID) [PMID 33961781]; CNOT6L (BioGRID) [PMID 33961781]; CNOT7 (BioGRID) [PMID 33961781]; CNOT8 (BioGRID) [PMID 33961781]; CNOT9 (BioGRID) [PMID 33961781]; EML4 (BioGRID) [PMID 33961781]; FAAP100 (BioGRID) [PMID 33961781]; FHL2 (BioGRID) [PMID 33961781]; MKRN2 (BioGRID) [PMID 33961781]; PMPCA (BioGRID) [PMID 33961781]; PMPCB (BioGRID) [PMID 33961781].
PABPN1L interacts with RAVER1 (BioGRID) [PMID 33961781]; RBM45 (BioGRID) [PMID 33961781]; S100A9 (BioGRID) [PMID 33961781]; SDR9C7 (BioGRID) [PMID 33961781]; TNKS1BP1 (BioGRID) [PMID 33961781]; ZG16B (BioGRID) [PMID 33961781].